Organism: Drosophila melanogaster
Source: FlyEnrichr library GO Biological Process 2018
Set type: genes annotated to a Gene Ontology biological process

Genes (10):
spi, pnt, Abd-B, S, ptc, rho, sim, wg, Egfr, abd-A

Set: determination of genital disc primordium (GO:0035225)
